# SBI-183

Organism: Homo sapiens
Source: Probes & Drugs

Targets (9):
- ALDH1A1 (aldehyde dehydrogenase 1 family member A1): biochemical pActivity 4.55
- LMNA (lamin A/C): biochemical pActivity 4.45
- MAPT (microtubule associated protein tau): biochemical pActivity 4.85
- NPC1 (NPC intracellular cholesterol transporter 1): biochemical pActivity 6.05
- PHKA2 (phosphorylase kinase regulatory subunit alpha 2): biochemical pActivity 4.85
- PKM (pyruvate kinase M1/2): biochemical pActivity 4.7
- QSOX1 (quiescin sulfhydryl oxidase 1): biochemical pActivity 4.7
- RAB9A (RAB9A, member RAS oncogene family): biochemical pActivity 5.95
- SMN1 (survival of motor neuron 1, telomeric): biochemical pActivity 5.05
